Gene list: reverse cholesterol transport
Species: Homo sapiens
Database: Harmonizome dataset GO Biological Process Annotations 2023
Description: The directed movement of peripheral cell cholesterol, cholest-5-en-3-beta-ol, towards the liver for catabolism. (Gene Ontology, GO_0043691)
Link: http://amigo.geneontology.org/amigo/term/GO_0043691
Set type: biological process
Association: gene-biological process associations from curated gene annotations
Measurement: association by literature curation

Genes (17):
ABCA1, ABCA5, ABCG1, APOA1, APOA2, APOA4, APOC2, APOC3, APOE, APOM, CES1, CETP, CLU, LCAT, LIPC, LIPG, SCARB1
